vas deferens (part 1 of 3)
Sus scrofa, TISSUES (Jensen lab), experiments channel; confidence from 1 to 5

A spermatic duct especially of a higher vertebrate that in the human male is a thick-walled tube about two feet (0.61 meters) long that begins at and is continuous with the tail of the epididymis and eventually joins the duct of the seminal vesicle to form the ejaculatory duct.

Identifier: BTO:0001427
Parent terms: is a internal male genital organ
Aspect: BrendaTissueOBO

Genes annotated directly: confidence 0, Array (3977):
PLAG1 A0A5G2RHI4_PIG HS3ST5 PDZRN4 ssc-miR-19b SLC34A2 PLA2G1B TNNI1 MRPL43 AASDHPPT FAM120B BLZF1 ASF1A KLHL2 EMC3 FCER1A NRIP1 KTI12 TMEM176A PRKAR1B RGS17 SRP54 FBXO41 AGTRAP PPP1R14A
ACOX2 NRAP FKBPL SERPINE3 LMO7 MAGOHB DGAT1 INO80E ATP6V1F PTK7 PCGF5 ADHFE1 DCLRE1A MSI1 DYSF CERS6 LRSAM1 B4GALT3 SLA-DOA RASGEF1B LOC100155138 TCF23 BET1 PGD BLMH
LOC100622424 CYP2J34 UBA7 LIMK1 PADI2 REXO1 CCT8L2 SLC12A9 TUBGCP3 NOS1AP ZNF385D MIR181C FOLH1B DQX1 BHLHA9 PLEK2 NEURL4 ADPGK TTR RNLS A0A287ATV8_PIG MIR184 PRIM1 ZDHHC23 SLC36A1
CHRDL2 CALCR GPC4 DIPK2A ATCAY CD40 WDR97 DCTN3 DNAJB12 LOC100620339 UTP14A CA13 ECD CNP MICALL2 PCCA GSPT2 KLHDC8A F1RN91_PIG LOC100514986 ALG14 AP1G2 SEMA3A PDYN RCBTB1
LOC100522130 SNPH SELENOS NKX2-4 LOC100157508 BUD23 TMEM176B CCN4 THUMPD3 MTPAP TAMM41 A0A287ALR0_PIG TAF1A VPS26C OLFM3 LIN52 STK17A AEN WNT4 RITA1 BLNK NEURL3 WRAP53 MICAL1 FXN
OAZ2 SP7 RFWD3 LOC100738739 UTP3 LOC100522401 PGLYRP1 PSMA5 HELB CHN1 CDC37L1 TGM3 ILF3 MON1B BLTP3B SUMO3 MSX1 ACADM FUT9 TLE3 NUDT13 RBM4B KIF3B NT5DC1 SLC26A2
HYKK BTNL9 STING1 SETD9 FEM1C ATP5ME CRNN FN3KRP KRT32 SP9 FXYD2 CDC14A ARHGAP39 PPME1 PPM1J PRSS56 POLD2 NDUFB5 TIAM2 SMARCE1 NLRP7 HMX1 PLCH2 MTA3 SLC25A20
PTPRU MTERF2 CFP MAD2L2 WNK3 CHCHD5 SNRPA1 TMED5 ANKS6 SASH3 FHDC1 LGALS4 QPCTL EMC2 PHYHIP C6H19orf18 CPOX GAPVD1 TDRD1 SMPD1 DFFA MCUB CLUH NUDT17 TRABD
TAF12 DCTN2 SULT4A1 IZUMO3 ASB2 FLYWCH1 PAQR9 SRPK2 SLC45A4 ATP4B PLCD3 KHK PPM1G BCAM NME2 AVP AKIRIN2 FNTB GPR52 FCAMR NPAT OR5C1 OIP5 COLEC10 TBX20
RUSC1 TTI2 CRY1 PDK4 SPACA4 GPX2 TMEM192 HOXA13 CBX4 PICK1 ELAC1 LOC100152878 WFDC1 ZNF613 IFT38 RMC1 DCBLD1 TSFM RBM41 DENND2D LRRFIP2 KMT2B RBM14 MRM3 ETFRF1
PFDN5 ARL11 LOC100514282 SRSF12 NNMT APOO MCEE ATG14 ANKRD33B CADM4 ECHS1 KIF20B ANAPC7 CRIP3 VEGFC NDUFA5 GP2 ASB3 PRM2 CCDC170 AGT TMEM200A PRF1 WEE2 ZC3H6
GALE ZBTB8B A0A286ZHX0_PIG EIF2AK1 NPC1 LOC102165484 LOC100739499 DAPK1 BAHD1 DOCK4 IKBKG NUB1 ZNF23 DOK5 PTH1R PCLO MIR34A OTULIN XPO4 MTM1 C1QL3 MYO16 GSE1 EXTL2 GARIN1A
PCSK2 KRT10 GPR132 AQP9 CA10 LITAF UTP20 WWC1 ADAM23 GRAMD1B F1S975_PIG ZNF740 INTS1 EED COLGALT2 OSGIN2 ZW10 NAA38 SGF29 GPATCH2L ALX1 DTX1 NICOL1 JAG2 SH3GLB2
LOC110259006 PDIK1L LOC100524873 PIAS3 SMPDL3A PALMD LOC100524508 OR4K17 LOC100520442 FUT1 LNPK GOLGA2 ERICH3 USP35 APLF MIGA1 PRPS2 CEP170B DIPK1A N4BP3 GPATCH1 CHMP1A LOC102165149 SCN5A CRABP2
BAZ1A USP21 OR6P1 PDIA5 ANKRD46 SNAPC3 MTO1 SH3GL2 MFN2 LEO1 C14H22orf15 DSTYK BICRA ALDH4A1 HERC6 UBASH3B PRIM2 TAF13 CHD1 GPD1 CRTAP CMAH CNTNAP5 CTRL CCDC59
FAM43A ROBO2 RABGAP1L SOX21 CDCA7 LOC106506400 CMTM5 ELOVL1 ARAP1 LOC100623999 ZNF184 MT-2B MAPK8IP3 B9D2 SBSN NABP2 COASY CLIC2 LOC100154959 RPS6KA1 GMNN HMOX2 LOC102165928 AVPR2 PHLDA2
TLL2 LCN6 RPL17-C18orf32 NDUFA1 SPSB4 SGCG DCLK2 MIR146B TMEM138 SKA3 SLC29A4 CCAR2 NRBF2 NT5E DONSON LOC100158011 CCDC33 IL15RA A0A5G2QGQ9_PIG JADE1 LOC100515166 SOSTDC1 DDN PGM3 F1RQ46_PIG
GRID2 ssc-miR-28-5p KIF26B RPL26L1 ACKR5 TACO1 PDCL ANKRD6 SMUG1 GUCY2D SUPT6H RBM23 LPAR3 KIAA2012 HAUS7 SLC45A1 KCNJ3 ZNF428 ADRA1D ALAS2 EPHA2 EMC9 CASZ1 SRPK3 VIPAS39
CEP97 RXYLT1 CLEC7A KIF24 METTL4 DENND2B STX18 DNAJC21 F1RYH2_PIG KLF1 ACAD11 SMPD3 UNC5D KRT5 STYX DENR SERTAD1 RRM2 LY75 SLC13A4 ACAN CNIH3 H2AC1 HPD NFKBIE
LOC100124654 RNF20 EPHA7 CIBAR1 CDK2 KIFC3 PNP ATP6V1H KCNG1 IL15 RIMS2 SH3GL3 RASGRP1 HES6 GANC ZSWIM1 ACSS2 GRK4 FEZ1 ZSWIM6 RECQL FAH NEDD9 KBTBD7 DYRK2
FUT2 GZMM PLEKHH2 VANGL1 FITM1 DHRS4 USF2 ATXN7L1 PPP1R26 EDAR FAM177B CGREF1 TSC2 PPIH BARD1 DYM PRKN CREB3 NME6 SCML4 C5orf15 PLEKHA2 CENPC IL2RG HECTD4
RTP1 CLN8 LYSMD4 UBE2QL1 NDUFAF1 HCLS1 HMX2 C12H17orf75 ESM1 LOC100523624 DDX31 ABCB1 LRRC4 CCL2 MLST8 CFTR SNAPC1 PDE1B EFL1 DSCAM WDR6 SLC25A26 LOC100736569 SLC25A32 TRPM6
LOC100158167 INTS11 LIN7B ERO1B KLHL20 SIK1 CNGA2 PSMA2 MMAB CD40LG ST8SIA2 PTRH2 SAMD5 SLC26A6 TCAP ELK4 CWC22 AP4B1 NPSR1 JPH1 MUSK IFNA1 STARD13 CD14 MAP6
NDUFAF3 CDKN3 ZFP30 GNG14 DTWD1 PSEN2 RDH11 BCAS1 ODF2L BEX3 TIMM21 C15orf39 SLC20A2 RAI2 B3GLCT USP5 TAS2R9 NANOS1 CD69 DCAF11 DET1 FAM117B SLC44A3 DYNC1I1 PIAS4
ELP1 ZBTB37 IGSF9 GMPR2 COL16A1 TXNRD3 IRAK1BP1 ORC3 CHCHD10 SLC16A6 ZNF283 CCDC185 DNAH9 NUP42 GNL2 MEGF11 AMELX IRF6 RAB11FIP3 ZNF143 DENND2A MIR187 ZNF134 NKIRAS2 LOC100523670
CD48 EVC RCC1L LOC100525476 WIPF3 EFNA4 NXPH3 HAS2 SUGP2 MYOM1 AAGAB PHF10 RIPK4 C3orf18 CCDC61 DENND11 MASTL WIPI1 MIR504 TAF1B MTF2 RNF40 MAFK MIR2411 DENND3
SF3B6 MATN1 SLC28A1 KIF1C ESPNL KISS1 PPL CPSF2 HOXB4 LOC100624109-2 RAB11FIP1 CBLN2 A0A287B4H3_PIG RPUSD3 FXYD3 LOC102161654 TSPO2 TTLL7 RINT1 PLK4 TRIM3 HPS1 MLLT3 CYB5R1 PATE2
CYP4A24 UTP25 ZNF512 KCNJ14 ARL6 TNK2 SYCE2 RPRML SERTAD4 NPLOC4 SELENOT SUV39H1 MKRN2 TEX44 MC3R ACADL DLD ARL2BP LOC100156119 RAB4A CYP51A1 RAD54L2 DENND2C SCLT1 SLC35E2
MRPL50 RBM19 OR51F2 APOM LOC100153094 ASNSD1 DDRGK1 SLC16A10 GALNT5 GABRQ TP53I13 UNCX CRTC3 ESRRG NEURL1 ABCC8 TIMM29 MRPL28 FGF21 SMTNL2 TMEM54 DBNDD1 CSK RAB27A KLHL29
HOXB8 TCF7L1 CISD3 TCEAL4 AKR7A2 ZNF671 AHSG TPBG ADI1 NTNG1 SHROOM3 CISH JUNB SMC2 SSTR1 MPZL3 PCDH19 KCTD17 HNF1B CEP20 SECISBP2 FAM20C DOK7 BCDIN3D MMP7
TXLNB PPP3R1 LRRC8C PEX12 ZBTB35 DARS2 CCDC9 MYC ARHGEF10L BLOC1S5 ST3GAL1 TTI1 IRX3 FOXL1 WDFY4 KLHL3 ADPRH POLR3F PLAUR ABL2 DDX24 SLC22A15 GUF1 PODN POLR1E
NEDD8 MYH14 NFRKB FGGY SLC49A3 LOC110258087 XYLT1 ZBTB26 TMEM51 ID3 LONRF2 CNST TFR2 LRRC43 ABCF2 SUMF1 UPK3BL2 LYPD5 RPUSD1 POU6F2 VARS2 C5AR2 BPHL SRD5A1 TBC1D1
DGKK RBM18 LOC100737912 CUL5 CARD19 AS3MT FYB1 KASH5 A0A287BHN8_PIG NEK8 RBM15B SLCO1A2 LOC100525318 ZNF449 PYGB BAG4 TMEM237 KIAA1328 GCLM DGUOK EIF2B2 SNX11 LOC100514009 NEFM MINAR1
YBX2 METTL5 CRACR2A SLC6A4 MGAT2 USP28 GOLGB1 RUFY3 CEACAM16 CTRB2 FOXA3 NAPB NEK6 SLC24A2 SDC1 LOC100516084 NR4A2 HOXA4 SPOCK1 RMP64 ENSA SCRN3 SLC35E4 MR1 LRP12
FBLIM1 RPA1 RBBP8NL CCDC120 SLC66A3 LOC110255204 WNT7A MARVELD3 LRP11 AIFM3 NPHP3 STS-2 USP18 TMPRSS6 OSBPL6 SPNS3 SLC27A3 PTCD3 SYNJ2 SERPINB5 MAP3K14 LOC100513863 KRT82 CLASRP ZBTB18
INTS5 KMT5B PILRA SEC14L5 CCN5 CERT1 CD3G A0A287BI91_PIG MYO1B CAMTA2 SH3BP5 METAP1D GOT1 PLD5 TUBGCP6 EGLN2 EIF2AK3 ILKAP MOXD1 COP1 NTHL1 RHCE ICE2 ZBTB8A SLC33A1
CLPTM1L POLG ZNF655 BUD13 CACNA1E ST6GALNAC5 HDGFL1 DNAJA3 ERCC8 INTS6L LRP2 FBXO7 CDH19 LOC100620277 RIMBP2 METTL6 FAM149A CACNA2D2 NPAS3 PRDM15 RHBDD1 MIA DRAXIN C2CD2L SPATA20
BMPER FCRLA USP13 RILPL2 MFSD8 ADAM28 SSR4 MEIS2 TAPT1 RIPOR1 CASP8AP2 NCAPH RRM2B SPRTN IGSF11 NHERF1 DDX51 CLDN18 NCF4 PLIN4 NEIL1 RAB20 INS FMO1 RAB35
ZNF146 F1S9H7_PIG SIRAL2 MIIP SGPP2 GALNT7 HSDL1 GAREM1 FDXACB1 PRPH KCNMB3 PLIN3 CIB2 ADRB1 LOC106504545 ASAH2 VPS37D CAMK2N1 G6PC3 TRPC3 NME3 KY SCCPDH SPATA2L TBC1D30
CSF2 GPATCH4 MRPS7 GOLT1B MMP19 LOC100512174 PARD6G NCKAP5 PRDX3 TSR3 NOL4 DAP3 TJP2 SCN2B HMCES MCM8 MORC3 HMGXB3 TRAF4 WDR75 NUDC CDK11 TXNRD2 NCAPD2 LIMD2
GPRC5B TST COL26A1 NKAP C8G SLC68A1 GLMN P3H3 SPTB MMP24 FAM78B F1S1H9_PIG SMG5 SNX14 SELENOO GEMIN5 FAABTP CPSF4 OLFML1 KTN1 HES3 MGAT4A CHST11 POLI ALDH1L1
TMEM139 DHX58 ZNF365 CLEC11A ZFYVE26 OCIAD2 TRIM13 PLA2R1 NCMAP LOC100152475 HSPA12B RPL22 CALY I3LP47_PIG NUBP2 PARP3 LOC100518622 RFC5 MTRR FDPS NEU1 ARHGAP25 DMRT1 KNDC1 ZNF367
GTPBP1 UBOX5 GUSB ZDHHC15 SUSD3 WASHC1 LOC100516631 RANBP3 TMEM44 PELP1 ERICH1 BBS12 ADORA1 MN1 HENMT1 KIF17 GDPD5 CLEC19A TRHDE PHB2 EHF CASR TMEM116 MOCS1 STRA8
CARS2 RBFOX1 RHOBTB3 GDAP1 ADNP2 GXYLT2 POLE3 SERPIND1 UGGT2 DISP3 OR4K2 TRIM65 ALDOC METTL22 CC2D1B ACTN2 OLF42-3 NR5A2 SLC16A12 TRUB2 CADM2 RUVBL2 EDARADD GPATCH2 E4F1
ARF3 ACTRT2 EFCAB7 DPM2 FANCG GCLC METTL2A ADK RBP1 TLK2 STK25 SRRD CD3E MVK ALKBH2 ROR2 CYP2D6 MID2 IGSF9B ATP5MG FES AMIGO2 TNFRSF4 STK16 SOCS4
MRPS5 TMEM182 CNTN5 GET1 ACAT2 SLC35B3 APEH STXBP5 ASB7 RBM42 HOXB9 INPP5D HOXB2 CFB RFC1 RNF223 ZFP92 HROB CRISPLD1 DCAF12 TBCB ATP6V1D CLIC5 ARID1B DLEU7
NEIL3 MTX1 HK1 MYH7B KIF15 SCUBE3 ARID5A TRPM3 TUFM SOCS6 ANO9 PPARA TMEM243 ADRA2B NOS3 CCDC126 FZD3 YDJC PPP1R3G URM1 SPRYD4 SIPA1L2 SLC5A8 INPP4B ARHGEF11
SPSB3 IGFALS LEPROTL1 KRT75 MAP2K5 CRPPA DYNC2I1 LOC110258581 C6orf62 RNASE12 CATSPERG SFT2D3 HAT1 ERBB2 GLI4 ZNF467 ZNF215 TRIM7 NKX2-8 CENPV JMJD7 NAGLU GALNT16 UBE2O CCL11
IER3IP1 REEP1 RAPGEF4 TMEM160 ISM2 HMGCLL1 CYTIP SOX11 SHARPIN TAF10 CTNNA2 TMEM239 SLC30A8 LOC100152206 AMDHD2 CROT NFIL3 SHOX2 NARS2 AP2S1 C12orf65 WDR11 ASL CD8B PRRT2
ARHGEF40 SGSM2 JADE3 HINT3 UBR3 RASD1 CNTROB NKX2-3 SLC25A33 DGKZ DHODH SLC46A2 TPT1 FAM53C PHF14 AURKA GLRX3 POLR3C LOC100155823 SDR42E1 PNO1 NOL8 NPFF RGSL1 FIGN
LOC110258939 GON7 CDC123 HLX GNG13 TATDN3 POMT2 MAST4 PSD3 NELL2 WDR87 ZNF45 GLDC IFI44 BBS4 PIDD1 PITPNM3 ZNF287 ZBTB2 ST8SIA1 MEGF8 DMAP1 ZNF622 BTBD8 MTHFD2
CCNQ NRXN2 L3MBTL3 MACROH2A2 HSF2BP WRAP73 PARP11 DUSP4 HIRIP3 RORB CEP290 SYDE2 XPR1 SPATA3 CLCN6 SLC75A1 RAMP1 PTPN7 ADD2 JPT1 IL17RC KIF11 RPTOR BOLA3 FST
DHX30 SEC61G ZNF277 SKIL SCYL3 ABHD11 CPT2 BCL3 LOC641352 ADSS2 SRCIN1 ZCCHC8 CHRD TMEM151A C7orf50 PPID DRD2 ZNF697 PSMG4 RUMY1 ANGPT4 LOC100513362 CIAO1 ALPK2 DBH
BTG3 IYD BEND4 SPPL2A DDIT4L WDR45 NPTX1 OR6V1 LOC100153093 WNT1 FBXO40 FAM81A KLHL1 TASOR2 TUBB2B CUEDC1 RALGPS1 NOC3L SCIN CARNMT1 LOC100512926 LHX6 AARS2 SACK1F STX12
NCKAP1L EPB41L3 C19orf12 RELCH RBBP9 ATXN2L KMT2D LOC100517900 POU3F4 HSD11B2 PFDN6 MED7 ARSB ZWILCH SEMA4A MRPL22 HEXIM2 SAG ANGPTL7 ZNF174 PLPPR5 NDUFS1 A0A5G2QSM7_PIG ACP6 ZSCAN12
ANAPC10 KAZALD1 E2F5 SOHLH1 ASPA USB1 OSBP2 LOC100525471 DIO3 KPTN LEMD2 USP6NL RNF123 GALK1 ST6GALNAC6 MPHOSPH8 IL1RAPL2 C2orf73 LRCH2 DEFB134 CHGB TMEM143 VPS54 LOC100153913 TNNT2
CNKSR1 OR51C1P DUSP2 ELMOD3 SDSL SDF2L1 ARHGEF5 MIR484 NMUR1 HELLS POLL GSTO1 ICA1 PUS7 ACR SDR39U1 HYPK FLOT2 INKA2 RGR PAPLN ANKLE1 ssc-miR-143-3p LOC110259001 KBTBD3
ZNF25 WWC2 SLC26A5 EVI5 MIR205 COMMD2 POP4 SSU72 DMRTB1 MESP1 ADAMTS8 MTERF3 MCHR1 ALG2 SH3BGRL2 RAP1GDS1 ATP1B2 SPATA17 BDH2 TBATA PPRC1 ERI2 MAP3K13 SLAIN1 DCUN1D4
PROM2 MOGAT2 PRDM10 PROK1 HYAL2 RSPH14 LOC106507488 DIAPH3 SFXN2 USP54 KIRREL3 SLC12A7 NCCRP1 MYCN ZNF76 RIMS1 HOMER2 LANCL1 RCCD1 PRKRA IFFO1 ZNF7 CBY2 ANGPT2 LOC110258642
SLC2A13 EGFLAM CFAP70 ATF5 SCUBE2 TNN TFEB VWA2 POLR2J CPNE4 ssc-miR-155-3p I3LQ36_PIG GRB10 THTPA CREB3L4 NUP54 DZIP1L ZKSCAN4 LCK FAM124A GAST PLCD4 ADAMTS20 HACL1 PPP1R13L
CDKAL1 DSG2 RIMKLA IFRD2 PFDN2 AGTPBP1 OR10S1 AKAP9 CMTR1 CENPK TNFSF15 CPN1 RPL27 FAM171A2 CLIP2 ASXL3 PPP1R21 SPMI PNLIP DDX60 GTF2B PSMC6 ZNF213 MLN EIF3M
ssc-miR-145-5p COQ8A CYP39A1 TEC LONRF3 PPP1R16B PRR19 C11orf80 PRSS16 ATP10A HID1 LOC100520992 ADRA1A CCDC107 PLEKHS1 CCDC14 FTSJ1 ZC3H12C WAP AKT2 RFC4 ZBTB1 SPART PPP1R35 CEP104
PPP6R2 SEPHS1 SETDB2 GSS CRYBB2 BAG1 GRIN3A DCX LYPLA2 ADA NACAD PSMB9 CORO1A MRPS35 F12 GNB1L ACAT1 MREG MAP3K21 GPR37L1 MTMR11 ZSWIM9 IL18BP TELO2 FAM181B
TMEM79 SLC25A40 CATSPER2 GSDMD TMEM107 PLPP7 CITED4 TLE2 HSF1 MIR551A CCDC66 LOC100513800 SCN3A OPRK1 ZNF26 MCRIP2 FAM25A MRPL20 CFAP184 HOXD3 AMOTL2 NTF3 G2E3 DYNC1I2 PSMD6
HOXD4 PTK2B SLC1A3 AK1 MYO1G ORAI1 DYNC1LI1 BLTP2 ZC3HC1 F5 SCAF1 KCNU1 GLA DPP3 MKRN1 TTC39C RENBP NTM SELL WDR46 FRMD8 MSH5 PEX6 CPNE5 HSD3B1
ZDHHC7 PNOC SRGAP1 ZNF48 TMEM52 PLS1 EDC3 BANP ACYP1 TYMS LONP2 KIAA0408 ITPKC JAK2 SLC45A2 PRKCZ DMTN TRAPPC2B SLC8A3 MANSC4 GPSM3 TSPAN5 PDE7B CDC40 KLHL33
DNAJC27 TRIM35 FCGBP SART3 DUSP10 NDUFB4 GTSF1 AMER1 GRK7 SAMD14 OPA1 CMKLR2 TMEM154 FECH MIR196A-2 ARL9 SATB1 SBF1 CNTN1 ZNF662 LOC100156766 AAAS SV2A DHFR DMRTA2
ATAD2 SLC46A3 CIDEB MRPS31 NXPH2 GDF10 U2AF1L4 STK32C CSNK1G2 UGT1A6 CYSLTR1 EML3 DDX42 BSPRY HOXB5 PPIP5K1 REL PLPPR4 MIR218-1 GALNT11 FRMD5 AIFM1 FKBP4 LMX1A PM20D1
GALM ONECUT2 TMEM140 TRMT10B CA9 NEFL HSDL2 CAPRIN2 CCDC47 PRRG2 LOC100156611 DNAJC2 CMPK2 CAPRIN1 GPD2 BAMBI LOC100511340 RNF44 MROH6 VANGL2 PIK3R4 GFI1B A0A5G2RGZ8_PIG MCCD1 RASL12
ADAMTS19 TTC9 HYAL1 SLC32A1 SCD GPN1 KLHDC4 VPS8 KIFC1 COL4A2 PIGQ GDF11 CYP1A1 SHROOM2 UCP3 BIN3 TRDN PPP2R5B HIPK3 MAP7D3 PIKFYVE SLC35B2 TOX NOAZFP DNAAF8
B3GALT1 ZNF395 PBX3 PTGS1 PTH2 TIMM8B RDH5 MYT1L FAM89A LOC110258855 PRSS53 FAM221B PLXNB1 KIAA1143 GPR55 LCP2 GRIA4 DOCK2 CAMSAP1 TMEM86B NXT1 F1SUX2_PIG MAP4K1 PAMR1 A0A287BQ31_PIG
BNIP1 CCDC90B TMCC2 ZNF366 MEIS3 A0A5G2RDH0_PIG CCDC24 EIF2D UCP2 SKOR2 RASL10A PRND TOPORS MYBBP1A NHLH2 WDR62 GPD1L PKDCC RPL10L DRG1 NUF2 ITIH4 ORAI2 RNF157 GPT2
FAM217B C2CD5 BRAT1 WFDC3 CNDP1 TSPAN12 OGFOD3 HOXA9 PLPP6 MGME1 NOLC1 KRT73 RARS1 ACOX3 NDUFB11 GRM7 OBI1 PSD BCAP29 TMEM168 STRBP ATP1A4 SNX33 LTV1 TXLNG
ADGRG5 SELENBP1 SIDT1 NPM3 ARHGAP23 CHD1L PHF23 S100PBP ANKRD42 C17H20orf173 SLC37A1 SMG6 DNAJC16 FAM76B SNX20 MRPL1 TRAPPC14 TUBA8 USP19 SLC52A2 PLCH1 EIF2S1 DCP1B DHX40 F1RNR1_PIG
TMEM145 VENTX DUSP26 SCO2 NRG3 GRAMD4 SCAMP5 LIPG LCN10 IGF2BP3 SLX4 BLVRA F1RXJ8_PIG MDGA2 RWDD1 ITGA2B C2CD3 ATG2A NT5M NANOG LOC110255360 PEX11A HTR1E ABCA3 AKAP7
ATPAF2 CHST7 DPF3 WDR54 PSMB7 MEMO1 TOR4A CACNA1I UNKL URGCP TBKBP1 PAPOLG METRNL POU2AF1 LOC100737988 ZSWIM5 ALPL POLDIP2 F1RHG2_PIG DLST SFTPB UCHL1 ARHGAP45 GNLY COX17
MTMR14 CCDC74B MED24 NR5A1 DTX3 STARD7 NR2C1 PPM1M DBP IMMP2L MGAT4C HSPB9 ATXN7L2 ROM1 GSG1L2 KCNC4 HMGB3 HEPACAM2 MGAT5B GLMP THAP12 CXorf38 MTCP1 PTPN23 PPP4R4
ARID3B MTF1 ETFDH IL10RA LOC100515784 APPL2 PTCRA HIBCH DHRS1 ZAN TMEM114 TCF15 PKLR CHORDC1 ABCD1 SFT2D2 BCL11A EID1 ATG16L1 TCHP SPINT1 PITRM1 METTL25B USP11 ENTR1
SEMA4F GNL1 MIOS GRHPR MAP3K6 CLMB IKBKB OSBPL10 TBC1D31 PRSS12 INTS4 GREB1 ELL2 STAG3 POGLUT1 RXFP1 RNASEK ING1 SLC2A7 NMRAL1 LHX8 ZNF583 ITFG2 TATDN1 SGIP1
SYPL2 CPEB1 PRSS21 KCND3 POFUT1 LIN37 SMURF1 DISP2 TENT5B QPCT B3GNT5 F13A1 PCP4L1 TLR8 SH2B1 SMYD5 SNX21 PRR15 CCNB2 NIT1 BPIFA1 ACBD5 LOC100738412 NCF1 NUP188
BLM VCF1 SEMA6A PHKA1 GAA PTPRZ1 ADAM8 PLCL1 SYBU DTL LEF1 INTS8 XRCC3 IFIT2 GAREM2 MSH2 LOC100152873 ACOT6 SLITRK2 GRP SCRN1 IRF2BP1 ITM2A TBK1 COMTD1
FOXD4 SLC25A34 AFG1L PRSS57 ZNF280B CSRNP1 GPER1 NDP GSTCD TFF2 GDPD2 GNB3 PLEKHG5 ABCC3 LOXL3 NIT2 FAM170B ZCCHC4 USP37 NFX1 PRDM5 A0A287BDN8_PIG TJAP1 INIP SKAP2
ISX ISG20 R3HCC1L ADAM15 CD300LB ATP6V1B1 DBT SPATA13 TBX15 KAT2A CCNYL1 DCLRE1B NAALAD2 SEC61A2 NSUN4 EGFL6 TMEM178A RNF138 NEGR1 EXD3 AKT1S1 NCAPD3 DECR2 ABHD5 TOR1AIP2
EXOSC1 LRWD1 ABITRAM NRROS SLC39A11 CKAP2 PLAA WFDC5 NELFA BAX EXOSC3 VDR PIR TAF4B LOC110260678 RBKS P2RY12 FBXO25 HSPBAP1 PLD4 ZFHX4 CLDN6 PRPSAP1 CXXC5 NDUFB6
SSRP1 CBFA2T3 LMBRD1 MYPOP GASK1B ZNF335 ZNF711 A1CF IL21R I3LN83_PIG SPINK4 PLK3 CCNJ ADGRB3 DNAJC7 IL1B2 COPS9 BTBD17 SLCO1C1 GPR155 XRCC5 BTD ZNF268 ABHD6 RAD54B
TEX10 RUNX1 POLR3GL NKX2-5 JARID2 ZSCAN20 SMAD7 MAMDC4 MRE11 CIDEC CHEK1 CAPN7 ANKRD49 FOXA2 MARVELD2 DNAAF5 SPNS1 LLPH SAE1 GNPDA2 UBE2C CDCA4 MEPCE C2CD2 HOXC13
ADAM21 ARHGAP20 BMP3 SERINC2 KCNE4 SBSPON PRMT7 IFN-DELTA-5 F1S6W1_PIG LOC100518052 AMT CDKN2AIP PCGF3 PRPF3 RANBP17 ASF1B NDUFS5 BRINP2 NDOR1 IMPA1 DUOX1 CYP4V2 GK5 SLC47A2 SPTLC3
RGS12 LYRM1 PDZD11 SLU7 CD72 RARS2 CYB561D1 XRCC1 KIAA1614 DENND4B DARS1 C2orf72 RAB29 RNASEH2B TULP3 EGR2 KIF2C ADRA1B ALG5 DSP ARPC3 DMXL2 TUBGCP2 SEC16B IQSEC3
LTBR DHX57 EMC8 CCDC137 A0A287B5P1_PIG MARCHF8 WDR31 JPH2 FILIP1 LOC100156904 MIR1271 LONRF1 CASQ2 MIR100 ZNF541 FBXO39 PWWP3A I3LA07_PIG PRDM6 RNF135 FGF12 SP110 F1RXJ3_PIG TLCD1 ARSJ
RABL6 FAM180A C5orf34 PEX13 PIBF1 MASP1 SERPINA5 LOC110259265 KRT25 OLIG1 CLSPN LOC100518330 RTF2 MVP FGF10 FGF8 ACTR6 TPRG1L ST3GAL5 BCCIP HRC MARK1 MSL1 CCDC92 FBXL18
SLC7A14 ABHD15 SLITRK6 NELFB ZFAND2A LOC100153925 CYP2U1 ASB13 SPTA1 THNSL2 CTNNBIP1 TMEM177 SLC36A4 TRIM72 DZANK1 THAP5 SNRPC RBM7 ATP6V1C1 DDX56 LAMA3 RPAP1 NDRG2 TLNRD1 LMTK1
A0A5G2QG23_PIG PSMD14 RAPGEF5 KDM6B SLC17A5 LRFN3 SCIMP PHC1 ACBD6 NMUR2 F1RWE6_PIG PMEPA1 LOC100525053 OXNAD1 APEX2 COL13A1 RHBDD3 FAM234B SYN1 CLC GNRHR2 HTR7 PHF1 FJX1 SLC35F3
VCPIP1 GTF3C6 NTPCR MTFR1 SMS NSUN2 P2RY14 PARP12 ZBTB7B ABCA1 SNCA STK24 MAL TMEM183A LOC100157785 VRK1 SLC18B1 HMCN2 ABHD3 CLEC1A PPP1R1A ZNF830 SP4 TP53BP2 DPP10
NTF4 STIP1 CTH IGDCC4 RUFY4 ASTE1 ZPR1 CDX2 TREM1 AP1S1 SGK3 TIE1 DHX36 SMN1 FBXO4 SIGLEC15 DMXL1 TMEM25 PREPL CD200 LOC100523420 B4GALT2 TSTD2 LMTK2 MRPS17
SLC5A6 GRIN2A CXCL10 ASCL4 TMEM8B POLR3E SLC16A14 PFKFB2 CYB5D2 ZNF79 VSIG10L SMYD1 TMEM266 NEURL1B BDKRB2 RAB13 MIER1 CST7 RHOBTB1 RASSF4 PIH1D1 OGG1 ANKRD13B CCDC51 CLCN1
ZNF770 TP53 HOXA5 SOST WDR77 CFAP157 OTOGL LDLRAD2 CCDC60 URB2 SLC16A13 SLC1A7 HOXB6 CSNK1G1 NRG4 LOC100521877 F1S1S3_PIG TLDC2 RUBCNL LOC100515551 CLDN23 TMEM198 NCOA7 ZBTB33 CHRNA9
PPP1R8 HNRNPLL APOBEC3B MSANTD3-TMEFF1 BCAS4 NEDD4 RNF141 TMEM120B CASS4 SLC24A4 DOLPP1 AWAT2 BZW2 MGST3 ABCA7 LOC100517545 NOL6 TRIM62 YLPM1 MRPL45 BBS10 DDX52 MICU3 TMPRSS4 PIEZO2
ZMYM5 CRYZ TOMM20L EIF2B3 DOCK11 ACOT13 AK8 CRACDL NCKIPSD ECHDC3 EPHA8 HAND1 SIRT7 UPRT CLDN17 FAM149B1 ARHGEF1 RFK UBA5 PANX1 ZNF629 TSPAN6 IBSP ANKS3 PIMREG
CEP135 AP4S1 SIM1 TMLHE POLB ZIC3 KIAA0754 SEMA4G BOLA1 CDH24 NUDT2 PPP1R10 TIPIN XKR8 LOC100520991 LOC100524016 ZDHHC18 NTMT1 BEX1 TCEAL8 KCNJ11 FAM131C OBP2B TMEM117 GSTA1
VPS13A PPTC7 SFSWAP TRIM66 SYNDIG1L TAC4 BPIFB2 LOC100517771 DDX20 STRIP1 ADGRA1 DCPS CCDC177 LOC110255232 TAF6L FAM199X SCNM1 STK26 TRAFD1 EOGT DEFB115 ENTREP2 TMEM151B MIR652 NIM1K
PDCD7 A0A5G2QZ01_PIG C11orf53 NOL10 MMD APIP SDCCAG8 C3H2orf42 IGSF21 TMEM229B WDR38 LOC100513259 KIF21A C3orf67 RABGGTA ZNF572 TMEM181 RNF214 OMA1 STEAP1 TFAP2A HIGD1A C1orf112 C11orf54 LMF1
LOC110259104 IVL ARHGAP18 SLC15A2 CD22 IRGQ NAGPA SMIM19 CD247 OSBPL5 PPP5C AFG2B SERPINB8 ADGRF1 OLR1 C4orf46 PCNP MRPS30 SH2D3C LOC396787 NEBL SEL1L3 GGNBP2 GGA2 F1SSN1_PIG
PWP2 SGTB RRS1 ELMOD2 SLC25A53 HOXD9 AXIN2 EDA TRIM21 AMMECR1 UNC119 GPR83 TBC1D17 STOML2 RIPOR2 LOC100736607 ARID4A SFTA2 SIGLEC5 SLFNL1 SLC9A2 HMBS GDF9 MIR99B LOC100155678
PML ZC3H12D TUSC1 FBXL6 METAP1 ACTL10 CLSTN3 SRL ANP32E CXADR A1BG NIPSNAP1 RSRC1 PPP2R5D CMTM7 LOC110255217 S1PR2 C1RL CACNA1D CSF3 PCYOX1L ZNF18 RBM12B ATG4C A0A5G2RFA1_PIG
LRRC24 SUSD4 BCL7B CIART INHBA TBC1D16 TMEM170B GCKR PSMD9 CDKL1 A0A287B8J8_PIG CASP10 STARD8 ABCC10 ITGAM HK3 COX10 GRAP2 TBC1D8 ADAM11 A0A287BKK9_PIG LOC100152712 VGLL4 CBX8 DLL4
THEMIS2 FKBP1B FBXW8 SDAD1 CEP76 CFAP58 FOXI2 DUSP28 ZNF787 EMILIN1 HMGCL CMTR2 PRSS55 F1SMH2_PIG TMEM109 GGACT SEMA4C ZC3H3 INTS2 K7GRN6_PIG ADCY3 CCDC102A ASNS NOPCHAP1 TRAPPC12
PKP1 NSD1 MLH1 KYNU TTYH1 IZUMO1R TAB1 MSC TP53RK SH3TC2 LOC100622082 ST14 LMCD1 COL4A1 TAF8 LETM1 IFNAR2 CILP KCTD1 ZMAT5 RPL38 PKN3 STRIP2 RELL1 MRPS18A
DNPEP GRIK5 HOXA7 POFUT2 DHX29 LOC100624149 NKG7 ADAMTS3 KCND2 PPP1R9B C1GALT1C1 DEPP1 PRDM1 RRP9 SPATA18 TPST2 ZC3H4 PTPN5 PAG1 LARS2 MIB2 REV1 MS4A12 FGG MPI
THG1L PHYHD1 SUGCT FSD1L MTERF1 ZNF2 NAAA YKT6 CYP27A1 CDIP1 ASXL1 ARHGEF39 PDZD7 BRPF3 PTPN18 SCN1B LRRC38 NLGN1 NRIP3 LSR LOC100620532 GSTZ1 CDH23 NEK1 LOC100519177
TBX18 LOC100519710 TTC5 WRNIP1 MAP1A UNC45A NALF2 DALRD3 ZNF34 CD200R1 MAN1C1 NFATC2IP ZC2HC1A HEMK1 LRRTM4 SCARF2 MYL1 NRIP2 C9orf131 DTX3L MSI2 SLC66A2 RAD52 PM20D2 PAFAH1B3
UBE2T TERF2IP ATR ATP10B LOC102159067 LIF PLK1 RIPK3 INSYN2A MCM3 PARVB C14orf119 TNIP1 IRF1 GPR68 CORO2A C14H8orf74 CD79B DIS3L PRLR GPR108 LOC100736743 ENO4 TMEM230 WDCP
OTUD7B GNPAT CSGALNACT1 TMEM45B ATL1 TLN2 RAF1 CHRNB1 CAPN3 LOC100737816 LBP STYK1 CCSAP ESCO1 CDPF1 HGF EFNB3 CELA1 SNRNP48 MINDY4 SPTLC1 TBC1D12 ENPEP LOC100153719 CYP2C293
PRR35 THSD1 LOC100157987 VILL IRS4 OASL FBXO24 TKTL2 PITX3 PLAU TMEM126B AGMO FUNDC1 ZNF276 PRKD2 CD2BP2 SVOP LOC100522263 UNC50 LOC110258963 ADORA3 BICD1 TCTN3 CARD14 C19orf54
ZNF839 UNC13D MAGI1 SEMA6C FBLN7 E2F6 DNAH12 TTC4 SLC66A1 OR10Z1 CORIN CCL17 TNS2 TMEM42 TMUB2 CDC25A LIAS CARMIL1 FSTL5 UNC5A MMGT1 TTC39B SLC2A11 PPFIBP2 RAB4B
OSBPL3 PTPN3 ZFP1 JMJD6 DAZAP1 CHMP6 PLEKHA4 SHPRH TFCP2L1 LOC110255326 MTIF2 UFM1 HRH1 SCNN1D ARL4A NECTIN2 TMEM234 RHPN2 PRKAG3 SLC28A3 CADM3 DDX55 SNAP29 A0A5G2R693_PIG PLIN2
PHYKPL SNRPE POLR1B TTC1 B3GAT1 POLR1F TRIM41 POLE PGAP6 GTF3A UTF1 SESN2 EXOSC2 RALGPS2 IGSF8 SRP68 WHRN C1orf210 SNAP91 FUBP3 RDH14 PUSL1 FBLL1 PLA2G3 DSG1
SYNJ1 NENF TMEM128 TNFRSF19 TAF1C BCOR LOC100516511 LOXL2 RNF7 PROX2 FRMD1 TLR9 SSX2IP TFIP11 SLC35A2 NDUFB1 HPS5 GRTP1 ARHGAP30 TBC1D15 STAMBP NCALD ZNRF2 IFT57 TTYH2
MAD2L1 RPS15 NEFH TSEN34 SH2D6 SLC52A3 KDM3A UPK1B MYH7 NECAP2 TRAPPC2L PALB2 CYRIB SGSM3 KCNK15 CD1.1 PKD2L1 TIMM22 OCSTAMP CAMKV TRAP1 MPC2 CHL1 ACAD10 MRPL46
LOC100519674 HTR3A A0A5G2R9S5_PIG EMILIN3 FAM234A MBOAT7 ADAT2 SCN8A UBE3A A0A5G2QZE0_PIG PRRC2B MRPS34 SLTM FAM117A PHGDH GALNT9 RAB19 SUMF2 AASS LRRN2 SERPINA3-2 VAMP1 SPCS1 PKNOX2 MT1A
SLC25A16 GFOD1 ANGEL2 STX6 PTCD2 CBLN4 COX18 DNAJC18 CTCFL EXOC3L4 RAB26 NKX2-1 GPAT3 EVI5L COMMD6 SORD IGF2BP1 LCN2 PRICKLE2 ATP6V1C2 EVL LOC100512549 NCBP2 SOWAHB GATA4
NOS2 TRPC4 PNPLA8 SLC35F5 PCDH1 CTNNA3 WDR91 TBC1D22A PTGES3 LDLRAD1 NAA30 SGMS2 ABHD10 SCN4A GIMAP6 KCTD6 PAQR4 PHKB LOC110256581 TRNAU1AP HS6ST3 UBE2G2 GLRB SYNC HAX1
LRP8 TDP2 GLTPD2 RTRAF ROBO4 OR6N2 PNCK EME1 MBD1 TRAF7 EXTL1 SLC5A4 TMEM178B DNAJB14 NQO1 ALKBH8 KATNB1 SEZ6L SLC6A2 ESAM TRAIP SLC25A25 SORCS3 TMEM222 KATNIP
PLEKHG3 PYM1 FMNL1 LRATD1 TOMM34 POMT1 RNF222 CACNA1G FKBP3 DDX47 ME3 RGS22 THOC6 GNA14 MMS22L FAM110B SNX31 LOC100518301 GCC1 HEATR6 MYO6 OSGEP PPP1R3B GEMIN2 VWA1
PCSK9 PLCG2 TRAF2 PMPCB CDC42SE1 ERBB3 DNAJB3 BMI1 IL12A MICALL1 ANKZF1 LMBR1L SPATA6 VPS18 LOC100523076 LTN1 QRICH2 CECR2 C2orf88 EPHX3 MPDU1 GREM2 IL22RA1 GRAMD1C EEIG2
GATM ST3GAL4 INSC COG5 DLK2 TFE3 DHX8 USP45 ANAPC15 ZFAT ERMP1 MCM4 TMCC1 DPP4 PDIA2 CLK3 LHX2 SRXN1 BMP5 EDN1 STK33 SCUBE1 MCF2 COPS7A S100A10
TMEM204 LOC100515044 LIPT2 EBNA1BP2 HEATR1 GORAB SH3TC1 CMAS LSM11 A0A5G2R6Z1_PIG MRPS27 ADAMTS16 ETV1 STRADA CAVIN4 VWA5A GLDN VAT1L TGDS CNMD STEAP4 APTX A0A5G2QKY7_PIG FAM3B HSF2
RGP1 UBTD1 E2F1 DNAH10 ZIC1 MAGEH1 GDF2 PRSS22 NPY1R LOXL1 TRIM15 USP10 TRPV5 PTN CEP131 RCL1 EIF4ENIF1 PMM1 AMBRA1 GMDS NCLN LOC100152566 SLC10A2 I3LND9_PIG FOXI1
MRPL36 MPLKIP VTI1B DHDDS RAD51AP1 LOC100737069 ATP5MK LCOR TOMM40 MIR615 AMBP GGPS1 CEP43 RASGRP3 AFG2A TREX2 KAT8 PAPPA2 ITGA11 CDKN1A C4H8orf33 SFXN5 PTOV1 RIDA NPTXR
